Organism: Mus musculus
Source: Mouse Genome Informatics, Mammalian Phenotype annotations of single-gene genotypes

Genes whose perturbation gives this phenotype (2):
- Mixl1 (Mix paired-like homeobox): Mixl1<tm1Robb>/Mixl1<tm1Robb> PMID:12117810; Mixl1<tm1.1Robb>/Mixl1<tm1.1Robb> PMID:12117810
- Nr6a1 (nuclear receptor subfamily 6, group A, member 1): Nr6a1<tm2Coo>/Nr6a1<tm2Coo> PMID:12381721

Phenotype: absent hindgut
absence of the caudal portion of the primitive digestive tube of the embryo
Identifier: MP:0012086
Synonyms: hindgut agenesis; missing hindgut
Parent terms: is a abnormal hindgut morphology
